Relations of Homo sapiens SSX2B in curated interaction databases, through Pathway Commons

SSX2B interacts with ACTC1 (BioGRID) [PMID 24981860]; ACTG1 (BioGRID) [PMID 35271311]; ACTL6A (BioGRID) [PMID 24981860, 26186194, 28514442, 33961781]; ACTL6B (BioGRID) [PMID 26186194, 28514442, 33961781]; AKAP3 (HPRD) [PMID 12007189]; AKAP9 (IntAct/BioGRID) [PMID 25416956, 28514442, 31515488]; AMD1 (IntAct/BioGRID) [PMID 28514442]; ARFGEF1 (HPRD) [PMID 12007189]; ARID1A (BioGRID) [PMID 24981860, 26186194, 26344197, 28514442, 29374058, 33961781 and 2 more]; ARID1B (BioGRID) [PMID 24981860, 26186194, 26344197, 28514442, 33961781]; ARID2 (BioGRID) [PMID 24981860, 26186194, 28514442, 33961781]; ATF1 (BioGRID) [PMID 30962207]; ATF2 (BioGRID) [PMID 22439931]; BCL7A (BioGRID) [PMID 24981860, 26186194, 28514442, 33961781]; BCL7B (BioGRID) [PMID 24981860, 26186194, 28514442, 33961781]; BCL7C (BioGRID) [PMID 24981860, 26186194, 26344197, 28514442, 33961781]; BICRA (BioGRID) [PMID 24981860, 26186194, 28514442, 29374058, 33961781]; BLZF1 (IntAct/BioGRID) [PMID 25416956]; BRD3 (BioGRID) [PMID 31753913]; BRD7 (BioGRID) [PMID 24981860]; BRD9 (BioGRID) [PMID 24981860, 26186194, 28514442, 29374058, 33961781]; CBX1 (BioGRID) [PMID 35271311]; CDK5RAP2 (IntAct/BioGRID) [PMID 28514442]; CDKN1A (BioGRID) [PMID 26496610]; COASY (BioGRID) [PMID 33961781].
SSX2B interacts with CST11 (BioGRID) [PMID 19081178]; CUL3 (BioGRID) [PMID 21145461]; CUL7 (IntAct/BioGRID) [PMID 28514442]; DDIT3 (BioGRID) [PMID 30962207]; DPF1 (BioGRID) [PMID 24981860, 26186194, 28514442, 33961781]; DPF2 (BioGRID) [PMID 24981860, 26186194, 26344197, 28514442, 33961781]; DPF3 (BioGRID) [PMID 24981860, 26186194, 28514442, 33961781]; EED (BioGRID) [PMID 22439931]; ELAVL1 (BioGRID) [PMID 19322201]; ELF5 (BioGRID) [PMID 35140242]; EP300 (BioGRID) [PMID 11030627]; ERG (BioGRID) [PMID 35140242]; ETV4 (BioGRID) [PMID 35140242]; EZH2 (BioGRID) [PMID 22439931]; FLACC1 (IntAct/BioGRID) [PMID 32296183]; FLI1 (BioGRID) [PMID 30962207]; FOS (BioGRID) [PMID 35140242]; FTSJ3 (IntAct/BioGRID) [PMID 32296183]; FUS (BioGRID) [PMID 30962207]; GATA2 (BioGRID) [PMID 35140242]; GATA4 (BioGRID) [PMID 35182466]; GCM1 (BioGRID) [PMID 35140242]; GRB2 (BioGRID) [PMID 20936779]; GSTA1 (BioGRID) [PMID 33961781]; HBB (BioGRID) [PMID 33961781].
SSX2B interacts with HDAC1 (BioGRID) [PMID 22439931]; HDAC2 (BioGRID) [PMID 22439931]; HNF4A (BioGRID) [PMID 35140242]; HNRNPL (BioGRID) [PMID 28611215]; IRF1 (BioGRID) [PMID 35140242]; IRF4 (BioGRID) [PMID 35140242]; KIF3A (IntAct/BioGRID) [PMID 28514442]; KLF3 (BioGRID) [PMID 35140242]; KLF5 (BioGRID) [PMID 35140242]; KRT40 (IntAct/BioGRID) [PMID 25416956]; LHX2 (BioGRID) [PMID 35140242]; LRRC45 (IntAct/BioGRID) [PMID 32296183]; LYRM7 (IntAct/BioGRID) [PMID 28514442]; MAGEC2 (IntAct/BioGRID) [PMID 25416956]; METTL18 (IntAct/BioGRID) [PMID 28514442]; MLLT10 (BioGRID) [PMID 11423977]; MYC (BioGRID) [PMID 35013218]; MYCN (BioGRID) [PMID 35013218]; MYOD1 (BioGRID) [PMID 35140242]; NEFM (BioGRID) [PMID 26496610]; NFKBID (BioGRID) [PMID 25416956]; NR3C1 (BioGRID) [PMID 31182584]; PAX7 (BioGRID) [PMID 35140242]; PBRM1 (BioGRID) [PMID 24981860]; PHF10 (BioGRID) [PMID 24981860, 26186194, 28514442, 33961781].
SSX2B interacts with PHLDA2 (IntAct/BioGRID) [PMID 32296183]; PRKAR2B (IntAct/BioGRID) [PMID 28514442]; PTPRR (BioGRID) [PMID 33961781]; RAB3IP (IntAct/BioGRID) [PMID 12007189, 25416956]; RAB5C (BioGRID) [PMID 26496610]; RBM14 (BioGRID) [PMID 16227627]; RIGI (BioGRID) [PMID 32513696]; RNF2 (BioGRID) [PMID 19337376]; SESTD1 (IntAct/BioGRID) [PMID 28514442]; SMARCA2 (BioGRID) [PMID 11274403, 14603256, 22439931, 24981860, 26186194, 26344197 and 3 more]; SMARCA4 (BioGRID) [PMID 24981860, 26186194, 26344197, 28514442, 29374058, 30962207 and 2 more]; SMARCA5 (BioGRID) [PMID 22439931]; SMARCB1 (BioGRID) [PMID 11734557, 24981860, 26186194, 26344197, 28514442, 33961781 and 1 more]; SMARCC1 (BioGRID) [PMID 24981860, 26186194, 26344197, 28514442, 33961781]; SMARCC2 (BioGRID) [PMID 24981860, 26186194, 26344197, 28514442, 33961781]; SMARCD1 (BioGRID) [PMID 20305087, 24981860, 26186194, 26344197, 28514442, 33961781 and 1 more]; SMARCD2 (BioGRID) [PMID 24981860, 26186194, 26344197, 28514442, 33961781, 35271311]; SMARCD3 (BioGRID) [PMID 24981860, 26186194, 28514442, 33961781]; SMARCE1 (BioGRID) [PMID 24981860, 26186194, 26344197, 28514442, 33961781, 35271311]; SOX17 (BioGRID) [PMID 35140242]; SOX2 (BioGRID) [PMID 35140242]; SP7 (BioGRID) [PMID 35140242]; SPRED1 (IntAct) [PMID 32814053]; SS18L1 (BioGRID) [PMID 24981860]; SSX2IP (IntAct/BioGRID) [PMID 12007189, 25416956].
SSX2B interacts with SSX3 (IntAct/BioGRID) [PMID 26186194, 28514442, 33961781]; SSX5 (IntAct/BioGRID) [PMID 28514442]; SSX6P (IntAct/BioGRID) [PMID 28514442, 33961781]; SSX7 (IntAct/BioGRID) [PMID 28514442]; STK11IP (BioGRID) [PMID 24981860]; SUZ12 (BioGRID) [PMID 22439931]; SYCE1 (IntAct/BioGRID) [PMID 25416956]; SYNCRIP (BioGRID) [PMID 26496610]; TAX1BP1 (IntAct/BioGRID) [PMID 25416956]; TBXT (BioGRID) [PMID 35140242]; TLE1 (BioGRID) [PMID 22439931]; TNPO3 (IntAct/BioGRID) [PMID 32296183]; TRAPPC2L (IntAct/BioGRID) [PMID 32296183]; TRIM31 (BioGRID) [PMID 34650049]; UBQLN2 (BioGRID) [PMID 33277362]; YWHAG (BioGRID) [PMID 16223726]; ZBED1 (IntAct/BioGRID) [PMID 25416956]; ZMIZ2 (IntAct/BioGRID) [PMID 25416956]; ZNF287 (BioGRID) [PMID 33961781]; ZRANB1 (BioGRID) [PMID 35944360].